lateral motor column neuron migration
Canis lupus familiaris, Gene Ontology annotations

The orderly movement of a lateral motor column neuron from one site to another. A lateral motor column neuron is a motor neuron that is generated only on limb levels and send axons into the limb mesenchyme.

Identifier: GO:0097477
Parent terms: is a spinal cord motor neuron migration
Aspect: biological process
Evidence codes: IEA electronic annotation

Genes annotated directly (1):
- LHX1 (LIM homeobox 1): involved in, IEA
